# splicing factor binding

Organism: Xenopus laevis
Source: Gene Ontology annotations
Aspect: molecular function
Evidence codes: IMP mutant phenotype; IPI physical interaction

Binding to a protein involved in the process of removing sections of the primary RNA transcript to form the mature form of the RNA.

Genes annotated directly (1):
- wbp11.L (WW domain binding protein 11 L homeolog): enables, IMP (has input pqbp1.L) PMID:25209246; IPI (has input pqbp1.L) PMID:25209246

Identifier: GO:1990935
Parent terms: is a protein binding
